Organism: Mus musculus
Source: miEAA, GO Annotations indirect mature

microRNAs (10):
- mmu-miR-223-3p
- mmu-miR-329-3p
- mmu-miR-362-3p
- mmu-miR-466f-3p
- mmu-miR-466q
- mmu-miR-467f
- mmu-miR-669c-3p
- mmu-miR-743a-3p
- mmu-miR-743b-3p
- mmu-miR-7b-5p

microRNA set: cell pole (GO:0060187)
